Asthma, Aspirin-Induced
Homo sapiens, Harmonizome dataset HuGE Navigator Gene-Phenotype Associations

Set type: phenotype
Association: gene-phenotype associations by automated GWAS curation
Measurement: genetic association by text-mining

Genes (37):
ADRB2, AGT, ALOX15, ANXA4, C6, CACNG6, CD55, CD58, CIITA, DCBLD2, DDR1, DTD1, FANCC, FPR2, FSIP1, GTF2H4, HLA-DPB1, HLA-DRA, IL13, IL17A, IL17RA, KIF3A, KIFC1, MMP9, MUCL3,
OBSCN, PTGDR2, SLC22A2, SMAP2, STK10, TAP1, TAP2, TAPBP, TBXAS1, TNF, TRIM26, UBE3C
